Relations of Homo sapiens ZNF346 in curated interaction databases, through Pathway Commons

ZNF346 interacts with AATF (BioGRID) [PMID 33961781]; ABT1 (BioGRID) [PMID 33961781]; ADARB1 (IntAct/BioGRID) [PMID 32296183, 32433965]; AGO3 (BioGRID) [PMID 24778252]; ANKHD1 (IntAct/BioGRID) [PMID 21988832]; ANOS1 (BioGRID) [PMID 33961781]; APOBEC3B (BioGRID) [PMID 33961781]; APOBEC3F (BioGRID) [PMID 33961781]; ARHGEF19 (IntAct/BioGRID) [PMID 32203420]; ATF1 (BioGRID) [PMID 35271311]; ATG16L1 (BioGRID) [PMID 30196744]; BAG6 (IntAct) [PMID 32814053]; BAZ1B (BioGRID) [PMID 33961781]; BMS1 (BioGRID) [PMID 33961781]; BOP1 (BioGRID) [PMID 33961781]; BRIX1 (BioGRID) [PMID 24778252, 33961781]; C7orf50 (BioGRID) [PMID 33961781]; CAND1 (IntAct/BioGRID) [PMID 21145461]; CASP8 (IntAct) [PMID 34591642]; CBX6 (BioGRID) [PMID 33961781]; CCDC124 (BioGRID) [PMID 24778252]; CCDC137 (BioGRID) [PMID 33961781]; CCDC140 (BioGRID) [PMID 33961781]; CCDC59 (IntAct/BioGRID) [PMID 28514442, 33961781]; CDK12 (BioGRID) [PMID 33961781].
ZNF346 interacts with CEBPZ (BioGRID) [PMID 33961781]; CENPI (BioGRID) [PMID 33961781]; CENPQ (BioGRID) [PMID 33961781]; CHERP (BioGRID) [PMID 33961781]; CLK3 (BioGRID) [PMID 33961781]; CMSS1 (BioGRID) [PMID 33961781]; CTCF (BioGRID) [PMID 33961781]; DAP3 (BioGRID) [PMID 33961781]; DAXX (BioGRID) [PMID 33961781]; DDX10 (BioGRID) [PMID 33961781]; DDX18 (BioGRID) [PMID 33961781]; DDX24 (BioGRID) [PMID 33961781]; DDX27 (BioGRID) [PMID 33961781]; DDX31 (BioGRID) [PMID 33961781]; DDX50 (BioGRID) [PMID 33961781]; DDX54 (BioGRID) [PMID 33961781]; DDX56 (BioGRID) [PMID 33961781]; DHX30 (BioGRID) [PMID 33961781]; DHX36 (BioGRID) [PMID 33961781]; DHX37 (BioGRID) [PMID 33961781]; DHX57 (BioGRID) [PMID 33961781]; DHX8 (BioGRID) [PMID 33961781]; DHX9 (BioGRID) [PMID 35271311]; DICER1 (BioGRID) [PMID 33961781]; DKC1 (BioGRID) [PMID 33961781].
ZNF346 interacts with E2F1 (BIND) [PMID 12808131]; EBNA1BP2 (BioGRID) [PMID 24778252]; EIF2AK2 (IntAct/BioGRID) [PMID 21903422, 32707033, 35271311]; ELAVL1 (BioGRID) [PMID 29395067]; ELAVL2 (IntAct/BioGRID) [PMID 28514442, 33961781]; EPB41L5 (BioGRID) [PMID 33961781]; ESR1 (IntAct/BioGRID) [PMID 31527615]; FAM111A (BioGRID) [PMID 33961781]; FAM120A (BioGRID) [PMID 33961781]; FARS2 (BioGRID) [PMID 33961781]; FASTKD2 (BioGRID) [PMID 33961781]; FBXW7 (BioGRID) [PMID 33658012]; FTSJ3 (BioGRID) [PMID 33961781]; FUS (BioGRID) [PMID 35271311]; FYTTD1 (BioGRID) [PMID 33961781]; GAR1 (BioGRID) [PMID 33961781]; GLE1 (BioGRID) [PMID 33961781]; GLYR1 (BioGRID) [PMID 33961781]; GNL2 (BioGRID) [PMID 33961781]; GTPBP4 (BioGRID) [PMID 33961781]; GZF1 (BioGRID) [PMID 33961781]; H1-1 (BioGRID) [PMID 33961781]; H1-4 (IntAct/BioGRID) [PMID 28514442, 33961781]; H2AC11 (BioGRID) [PMID 33961781]; H2AC13 (BioGRID) [PMID 33961781].
ZNF346 interacts with H2AC15 (BioGRID) [PMID 33961781]; H2AC16 (BioGRID) [PMID 33961781]; H2AC17 (BioGRID) [PMID 33961781]; H2AC20 (BioGRID) [PMID 33961781]; H2AC21 (BioGRID) [PMID 33961781]; H2AX (BioGRID) [PMID 33961781]; H2BC17 (BioGRID) [PMID 33961781]; H2BC5 (BioGRID) [PMID 33961781]; HEATR3 (BioGRID) [PMID 33961781]; HERC5 (BioGRID) [PMID 33961781]; HJURP (BioGRID) [PMID 33961781]; HNRNPC (BioGRID) [PMID 33961781]; HNRNPD (BioGRID) [PMID 35271311]; HNRNPF (BioGRID) [PMID 33961781]; HNRNPR (BioGRID) [PMID 33961781]; HNRNPUL2 (BioGRID) [PMID 33961781]; HP1BP3 (BioGRID) [PMID 24778252, 33961781]; IGF2BP3 (BioGRID) [PMID 33961781]; ILF2 (BioGRID) [PMID 33961781]; ILF3 (BioGRID/HPRD) [PMID 15254228, 29395067, 33961781, 35271311]; IMP3 (BioGRID) [PMID 33961781]; IMP4 (BioGRID) [PMID 33961781]; KAT5 (IntAct) [PMID 32814053]; KIF1C (BioGRID) [PMID 33961781]; KLF11 (IntAct) [PMID 32814053].
ZNF346 interacts with KNOP1 (BioGRID) [PMID 33961781]; KRI1 (BioGRID) [PMID 33961781]; KRR1 (BioGRID) [PMID 24778252, 33961781]; LARP1 (BioGRID) [PMID 33961781]; LARP1B (BioGRID) [PMID 33961781]; LARP4 (BioGRID) [PMID 33961781]; LARP7 (BioGRID) [PMID 29845934, 33961781]; LIN28A (BioGRID) [PMID 33961781]; LLPH (BioGRID) [PMID 33961781]; LMO3 (IntAct) [PMID 32814053]; LNX1 (IntAct/BioGRID) [PMID 32296183]; MACROH2A1 (BioGRID) [PMID 33961781]; MAGEB2 (BioGRID) [PMID 33961781]; MAK16 (BioGRID) [PMID 33961781]; MEPCE (BioGRID) [PMID 33961781]; METTL17 (BioGRID) [PMID 33961781]; MIR1-1 (BioGRID) [PMID 28431233]; MIR1-2 (BioGRID) [PMID 28431233]; MIR106A (BioGRID) [PMID 28431233]; MIR106B (BioGRID) [PMID 28431233]; MIR107 (BioGRID) [PMID 28431233]; MIR10B (BioGRID) [PMID 28431233]; MIR122 (BioGRID) [PMID 28431233]; MIR141 (BioGRID) [PMID 28431233]; MIR145 (BioGRID) [PMID 28431233].
ZNF346 interacts with MIR155 (BioGRID) [PMID 28431233]; MIR15A (BioGRID) [PMID 28431233]; MIR15B (BioGRID) [PMID 28431233]; MIR16-1 (BioGRID) [PMID 28431233]; MIR16-2 (BioGRID) [PMID 28431233]; MIR17 (BioGRID) [PMID 28431233]; MIR18B (BioGRID) [PMID 28431233]; MIR19A (BioGRID) [PMID 28431233]; MIR19B1 (BioGRID) [PMID 28431233]; MIR19B2 (BioGRID) [PMID 28431233]; MIR200A (BioGRID) [PMID 28431233]; MIR200B (BioGRID) [PMID 28431233]; MIR200C (BioGRID) [PMID 28431233]; MIR205 (BioGRID) [PMID 28431233]; MIR206 (BioGRID) [PMID 28431233]; MIR20A (BioGRID) [PMID 28431233]; MIR214 (BioGRID) [PMID 28431233]; MIR221 (BioGRID) [PMID 28431233]; MIR222 (BioGRID) [PMID 28431233]; MIR29A (BioGRID) [PMID 28431233]; MIR29B1 (BioGRID) [PMID 28431233]; MIR29B2 (BioGRID) [PMID 28431233]; MIR29C (BioGRID) [PMID 28431233]; MIR31 (BioGRID) [PMID 28431233]; MIR34A (BioGRID) [PMID 28431233].
ZNF346 interacts with MIR34B (BioGRID) [PMID 28431233]; MIR34C (BioGRID) [PMID 28431233]; MIR363 (BioGRID) [PMID 28431233]; MIR429 (BioGRID) [PMID 28431233]; MIR451A (BioGRID) [PMID 28431233]; MIR7-2 (BioGRID) [PMID 28431233]; MIR7-3 (BioGRID) [PMID 28431233]; MIR9-1 (BioGRID) [PMID 28431233]; MIR9-2 (BioGRID) [PMID 28431233]; MIR9-3 (BioGRID) [PMID 28431233]; MIR92A2 (BioGRID) [PMID 28431233]; MIR98 (BioGRID) [PMID 28431233]; MIRLET7A1 (BioGRID) [PMID 28431233]; MIRLET7A3 (BioGRID) [PMID 28431233]; MIRLET7B (BioGRID) [PMID 28431233]; MIRLET7C (BioGRID) [PMID 28431233]; MIRLET7D (BioGRID) [PMID 28431233]; MIRLET7E (BioGRID) [PMID 28431233]; MIRLET7F1 (BioGRID) [PMID 28431233]; MIRLET7F2 (BioGRID) [PMID 28431233]; MIRLET7I (BioGRID) [PMID 28431233]; MKRN1 (BioGRID) [PMID 33961781]; MOV10 (BioGRID) [PMID 33961781]; MPHOSPH10 (BioGRID) [PMID 33961781]; MRPL13 (BioGRID) [PMID 33961781].
ZNF346 interacts with MRPL15 (BioGRID) [PMID 33961781]; MRPL17 (BioGRID) [PMID 33961781]; MRPL18 (BioGRID) [PMID 33961781]; MRPL21 (BioGRID) [PMID 33961781]; MRPL28 (BioGRID) [PMID 33961781]; MRPL3 (BioGRID) [PMID 33961781]; MRPL30 (BioGRID) [PMID 33961781]; MRPL32 (BioGRID) [PMID 33961781]; MRPL4 (BioGRID) [PMID 33961781]; MRPL52 (BioGRID) [PMID 33961781]; MRPS10 (BioGRID) [PMID 33961781]; MRPS16 (BioGRID) [PMID 33961781]; MRPS18A (BioGRID) [PMID 33961781]; MRPS31 (BioGRID) [PMID 33961781]; MRPS34 (BioGRID) [PMID 33961781]; MRPS9 (BioGRID) [PMID 33961781]; MTERF3 (BioGRID) [PMID 33961781]; MYBBP1A (BioGRID) [PMID 33961781]; MYC (BioGRID) [PMID 35013218]; MYCN (BioGRID) [PMID 35013218]; NAT2 (IntAct/BioGRID) [PMID 26186194, 28514442, 33961781]; NCBP1 (BioGRID) [PMID 24778252, 33961781]; NCL (BioGRID) [PMID 33961781]; NGDN (BioGRID) [PMID 33961781]; NGRN (BioGRID) [PMID 33961781].
ZNF346 interacts with NIFK (BioGRID) [PMID 33961781]; NIP7 (BioGRID) [PMID 33961781]; NKRF (IntAct/BioGRID) [PMID 32296183, 33961781]; NMNAT1 (BioGRID) [PMID 33961781]; NOA1 (BioGRID) [PMID 24778252]; NOC2L (BioGRID) [PMID 33961781]; NOC3L (BioGRID) [PMID 33961781]; NOL12 (BioGRID) [PMID 33961781]; NOM1 (BioGRID) [PMID 33961781]; NOP10 (BioGRID) [PMID 33961781]; NOP14 (BioGRID) [PMID 33961781]; NOP16 (BioGRID) [PMID 33961781]; NOP2 (BioGRID) [PMID 33961781]; NOP53 (BioGRID) [PMID 33961781]; NSA2 (BioGRID) [PMID 33961781]; OASL (BioGRID) [PMID 33961781]; OLA1 (BioGRID) [PMID 24778252]; PABPC4L (BioGRID) [PMID 33961781]; PAK1IP1 (BioGRID) [PMID 33961781]; PHAX (BioGRID) [PMID 24778252, 33961781]; PLEKHA4 (BioGRID) [PMID 31091453]; POP1 (BioGRID) [PMID 33961781]; POTEF (BioGRID) [PMID 33961781]; PPAN (BioGRID) [PMID 33961781]; PPP2CA (BioGRID) [PMID 24778252].
ZNF346 interacts with PRDM10 (BioGRID) [PMID 33961781]; PRKRA (BioGRID) [PMID 24778252, 33961781]; PRP4K (BioGRID) [PMID 33961781]; PRR3 (BioGRID) [PMID 33961781]; PTCD1 (BioGRID) [PMID 33961781]; PTCD3 (BioGRID) [PMID 33961781]; PUM3 (BioGRID) [PMID 33961781]; PURA (BioGRID) [PMID 33961781]; PURB (BioGRID) [PMID 33961781]; RALY (BioGRID) [PMID 33961781]; RAN (HPRD) [PMID 15254228]; RBBP6 (BioGRID) [PMID 33961781]; RBM19 (BioGRID) [PMID 33961781]; RBM28 (BioGRID) [PMID 33961781]; RBM34 (BioGRID) [PMID 33961781]; RBMS2 (BioGRID) [PMID 33961781]; RBMX2 (BioGRID) [PMID 33961781]; RCC1L (BioGRID) [PMID 33961781]; RECQL4 (BioGRID) [PMID 29229926]; REXO4 (BioGRID) [PMID 33961781]; RNF2 (BioGRID) [PMID 24457600]; RNF8 (IntAct/BioGRID) [PMID 32296183]; RPF1 (BioGRID) [PMID 33961781]; RPF2 (BioGRID) [PMID 33961781]; RPL10A (BioGRID) [PMID 33961781].
ZNF346 interacts with RPL11 (BioGRID) [PMID 33961781]; RPL13 (BioGRID) [PMID 33961781]; RPL14 (BioGRID) [PMID 33961781]; RPL15 (BioGRID) [PMID 33961781]; RPL17 (BioGRID) [PMID 33961781]; RPL18 (BioGRID) [PMID 33961781]; RPL19 (BioGRID) [PMID 33961781]; RPL23A (BioGRID) [PMID 33961781]; RPL24 (BioGRID) [PMID 33961781]; RPL26 (BioGRID) [PMID 33961781]; RPL26L1 (BioGRID) [PMID 33961781]; RPL27 (BioGRID) [PMID 33961781]; RPL27A (BioGRID) [PMID 33961781]; RPL3 (BioGRID) [PMID 33961781]; RPL31 (BioGRID) [PMID 33961781, 34079125]; RPL35 (BioGRID) [PMID 33961781]; RPL37A (BioGRID) [PMID 33961781]; RPL4 (BioGRID) [PMID 33961781]; RPL5 (BioGRID) [PMID 33961781]; RPL6 (BioGRID) [PMID 33961781]; RPL7 (BioGRID) [PMID 33961781]; RPL7L1 (BioGRID) [PMID 33961781]; RPLP0 (BioGRID) [PMID 33961781]; RPLP1 (BioGRID) [PMID 33961781]; RPLP2 (BioGRID) [PMID 33961781].
ZNF346 interacts with RPS10 (BioGRID) [PMID 33961781]; RPS13 (BioGRID) [PMID 33961781]; RPS14 (BioGRID) [PMID 33961781]; RPS15 (BioGRID) [PMID 33961781]; RPS15A (BioGRID) [PMID 33961781]; RPS16 (BioGRID) [PMID 33961781]; RPS17 (BioGRID) [PMID 33961781]; RPS18 (BioGRID) [PMID 33961781]; RPS19 (BioGRID) [PMID 33961781]; RPS2 (BioGRID) [PMID 33961781]; RPS24 (BioGRID) [PMID 33961781]; RPS27A (BioGRID) [PMID 33961781]; RPS3 (BioGRID) [PMID 33961781]; RPS3A (BioGRID) [PMID 33961781]; RPS4Y2 (BioGRID) [PMID 33961781]; RPS5 (BioGRID) [PMID 33961781]; RPS6 (BioGRID) [PMID 33961781]; RPS8 (BioGRID) [PMID 33961781]; RPS9 (BioGRID) [PMID 33961781]; RPUSD3 (BioGRID) [PMID 33961781]; RRP12 (BioGRID) [PMID 33961781]; RRP15 (BioGRID) [PMID 33961781]; RRP1B (BioGRID) [PMID 33961781]; RRP8 (BioGRID) [PMID 33961781]; RRP9 (BioGRID) [PMID 24778252].
ZNF346 interacts with RRS1 (BioGRID) [PMID 33961781]; RSBN1 (BioGRID) [PMID 33961781]; RSL1D1 (BioGRID) [PMID 33961781]; RSL24D1 (BioGRID) [PMID 33961781]; SCAF4 (BioGRID) [PMID 33961781]; SDAD1 (BioGRID) [PMID 33961781]; SETDB1 (IntAct) [PMID 32814053]; SF3B2 (BioGRID) [PMID 33961781]; SF3B4 (BioGRID) [PMID 33961781]; SIRT1 (BioGRID) [PMID 23382074]; SNORA7A (BioGRID) [PMID 24778252]; SNRPA (BioGRID) [PMID 35271311]; SNRPA1 (BioGRID) [PMID 24778252, 33961781]; SNRPB2 (BioGRID) [PMID 24778252, 33961781]; SNRPG (BioGRID) [PMID 24778252]; SOD1 (IntAct) [PMID 26496610]; SREK1 (BioGRID) [PMID 33961781]; SRP72 (BioGRID) [PMID 33961781]; SRRM1 (BioGRID) [PMID 33961781]; SRSF12 (BioGRID) [PMID 33961781]; SRSF5 (BioGRID) [PMID 33961781]; STARD7 (BioGRID) [PMID 33961781]; STAU1 (BioGRID) [PMID 33961781, 36232890]; STAU2 (BioGRID) [PMID 24778252, 33961781]; STRBP (IntAct/BioGRID) [PMID 32296183].
ZNF346 interacts with SUGP2 (BioGRID) [PMID 33961781]; SUPV3L1 (BioGRID) [PMID 33961781]; SURF6 (BioGRID) [PMID 33961781]; TAF1 (BIND) [PMID 12808131]; TARBP2 (IntAct/BioGRID) [PMID 25416956, 32296183]; TARDBP (BioGRID) [PMID 20020773]; TENT4B (BioGRID) [PMID 33961781]; THAP12 (BioGRID) [PMID 33961781]; THOC2 (IntAct/BioGRID) [PMID 26496610]; TOE1 (BioGRID) [PMID 33961781]; TRIM25 (IntAct) [PMID 20064372]; TRIM31 (BioGRID) [PMID 34650049]; TRIM50 (BioGRID) [PMID 28431233]; TRIM56 (BioGRID) [PMID 33961781]; TRIM71 (BioGRID) [PMID 33961781]; TRIP6 (BioGRID) [PMID 33961781]; TRUB2 (BioGRID) [PMID 33961781]; TTF1 (BioGRID) [PMID 33961781]; U2SURP (BioGRID) [PMID 33961781]; UBE2O (BioGRID) [PMID 36273042]; UPF1 (BioGRID) [PMID 33961781]; UTP23 (BioGRID) [PMID 33961781]; UTP3 (BioGRID) [PMID 33961781]; XPO5 (BioGRID/HPRD) [PMID 15254228]; YARS2 (BioGRID) [PMID 33961781].
ZNF346 interacts with YBX1 (BioGRID) [PMID 33961781]; YBX2 (BioGRID) [PMID 33961781]; YBX3 (BioGRID) [PMID 33961781]; YTHDC1 (BioGRID) [PMID 33961781]; YTHDC2 (BioGRID) [PMID 33961781]; YWHAG (IntAct) [PMID 32814053]; ZBTB11 (BioGRID) [PMID 33961781]; ZBTB2 (BioGRID) [PMID 33301849]; ZBTB24 (BioGRID) [PMID 33961781]; ZC3H10 (BioGRID) [PMID 33961781]; ZC3H18 (BioGRID) [PMID 33961781]; ZC3H6 (BioGRID) [PMID 33961781]; ZC3H8 (BioGRID) [PMID 33961781]; ZC3HAV1 (BioGRID) [PMID 33961781]; ZCCHC3 (BioGRID) [PMID 33961781]; ZCRB1 (BioGRID) [PMID 33961781]; ZFP62 (BioGRID) [PMID 33961781]; ZFR (BioGRID) [PMID 33961781]; ZFX (BioGRID) [PMID 33961781]; ZKSCAN8 (BioGRID) [PMID 33961781]; ZMAT4 (BioGRID) [PMID 33961781]; ZNF22 (BioGRID) [PMID 33961781]; ZNF326 (BioGRID) [PMID 33961781]; ZNF467 (BioGRID) [PMID 33961781]; ZNF48 (BioGRID) [PMID 33961781].
ZNF346 interacts with ZNF485 (BioGRID) [PMID 33961781]; ZNF512 (IntAct/BioGRID) [PMID 28514442, 33961781]; ZNF574 (BioGRID) [PMID 33961781]; ZNF629 (BioGRID) [PMID 33961781]; ZNF653 (BioGRID) [PMID 33961781]; ZNF668 (BioGRID) [PMID 33961781]; ZNF768 (BioGRID) [PMID 33961781]; ZNF770 (BioGRID) [PMID 33961781]; ZNF777 (BioGRID) [PMID 33961781]; ZNF780A (BioGRID) [PMID 33961781]; ZRANB1 (BioGRID) [PMID 35944360]; ZSCAN25 (BioGRID) [PMID 33961781].